SAMD11 (Homo sapiens): relations recorded in curated interaction databases

SAMD11 interacts with ASB3 (IntAct/BioGRID) [PMID 28514442, 33961781]; BPIFA1 (IntAct/BioGRID) [PMID 32296183]; CCHCR1 (IntAct/BioGRID) [PMID 32296183]; CCNF (BioGRID) [PMID 33729478, 36114006]; CT55 (IntAct/BioGRID) [PMID 32296183]; ECM1 (IntAct/BioGRID) [PMID 32296183]; HNRNPH1 (BioGRID) [PMID 26760575]; HNRNPLL (IntAct/BioGRID) [PMID 28514442, 33961781]; JMJD7 (IntAct/BioGRID) [PMID 32296183]; KLF15 (IntAct/BioGRID) [PMID 35140242]; KLF8 (IntAct/BioGRID) [PMID 35140242]; KRT31 (IntAct/BioGRID) [PMID 32296183]; KRT34 (IntAct/BioGRID) [PMID 32296183]; KRTAP5-7 (IntAct/BioGRID) [PMID 32296183]; L3MBTL1 (IntAct/BioGRID) [PMID 28514442, 33961781]; NCAPH2 (IntAct/BioGRID) [PMID 28514442, 33961781]; NFKBID (IntAct/BioGRID) [PMID 32296183]; PLAGL2 (IntAct/BioGRID) [PMID 32296183]; PLEKHF2 (IntAct/BioGRID) [PMID 32296183]; PRR20A (BioGRID) [PMID 28514442, 32296183, 33961781]; PRR20B (BioGRID) [PMID 28514442, 32296183, 33961781]; PRR20C (BioGRID) [PMID 28514442, 32296183, 33961781]; PRR20D (IntAct/BioGRID) [PMID 28514442, 32296183, 33961781]; PRR20E (IntAct/BioGRID) [PMID 28514442, 32296183, 33961781]; REL (IntAct/BioGRID) [PMID 32296183].
SAMD11 interacts with RTL8C (IntAct/BioGRID) [PMID 32296183]; SAMD7 (IntAct/BioGRID) [PMID 26186194, 28514442, 33961781]; SHARPIN (BioGRID) [PMID 33961781]; SIRT6 (IntAct/BioGRID) [PMID 28514442]; SNAPC4 (BioGRID) [PMID 33961781]; TRAF1 (IntAct/BioGRID) [PMID 32296183]; TRAF2 (IntAct/BioGRID) [PMID 32296183]; TRIB3 (IntAct/BioGRID) [PMID 32296183]; TRIM25 (BioGRID) [PMID 29117863]; TRIM52 (BioGRID) [PMID 33961781]; TSC1 (IntAct/BioGRID) [PMID 32296183]; YES1 (IntAct) [PMID 35044719]; YWHAE (IntAct/BioGRID) [PMID 36931259]; YWHAG (IntAct/BioGRID) [PMID 36931259]; YWHAH (IntAct/BioGRID) [PMID 36931259]; YWHAQ (IntAct/BioGRID) [PMID 36931259]; ZMYND12 (IntAct/BioGRID) [PMID 32296183].